Experiment (factor, PMID, method, cell type, species): SMAD3 21741376 CHIPSEQ HESC HUMAN
Species: Homo sapiens
Database: ChEA3, literature ChIP-seq library
Content: genes bound by the factor in one published ChIP-seq study

Putative targets (1131):
AATF, ABCB11, ABCC12, ABCD4, ABHD4, ABRA, ACAA2, ACOXL, ACSM4, ACSS1, ACSS3, ACTA2, ACTN1, ADAM10, ADAM28, ADAMTS16, ADAMTS8, ADAMTSL1, ADAR, ADARB2, ADCY2, ADGRF1, ADGRF2P, ADGRF4, ADGRG7,
ADRA2C, AFAP1, AFF1, AFF3, AFP, AGFG2, AGPAT3, AGTR1, AHNAK, AHSA2P, AKAP13, AKT2, ALDH18A1, ALDH1B1, ALG14, ALK, ALKBH5, ALOX5AP, ALPK2, ALPP, AMOT, ANGPT1, ANGPT2, ANGPTL2, ANK2,
ANKDD1A, ANKFN1, ANKRD1, ANKRD11, ANKRD44, ANKRD6, ANKS1B, ANP32A, AP4S1, APC, APOA4, APOLD1, ARAP2, ARG1, ARHGAP18, ARHGAP22, ARHGAP24, ARHGAP26, ARHGAP32, ARHGEF11, ARHGEF4, ARID1B, ARK2C, ARL11, ARL4D,
ARMC7, ARX, ASH2L, ASIC2, ASPHD2, ASTN2, ATF3, ATL2, ATP12A, ATP6V1B2, ATP8A1, ATPAF1, ATPAF2, ATXN7L1, AXIN2, B3GALT5, B4GALT4, BACE1, BAHD1, BAK1, BATF3, BBC3, BCAR3, BCAS1, BCAS3,
BCAT1, BCL2L1, BCL9L, BCR, BDH1, BEND3, BHLHE40, BHLHE40-AS1, BICC1, BICD1, BICRA, BIRC5, BLCAP, BLK, BMAL2, BMI1, BMP2, BMP7, BOD1L2, BPNT2, BRINP3, BTAF1, BTBD3, BTRC, C1D,
C2CD3, C8B, CACHD1, CACNA1B, CACNA1D, CACNA2D4, CADM1, CAMK2G, CAMKK2, CAMTA1, CAPN14, CAPN15, CAPZA3, CASC15, CASC16, CASC9, CASQ1, CAV1, CBX1, CCBE1, CCDC177, CCDC24, CCDC34, CCDC81, CCDC97,
CCL2, CCM2, CCND3, CCNG1, CCNL1, CCNQP1, CCT6B, CD300E, CD5, CD83, CDC27, CDC42EP3, CDC50CP, CDH22, CDH23, CDH3, CDH4, CDK15, CDKN2AIP, CDKN3, CDYL, CELA3B, CELF4, CEP152, CEP162,
CEP55, CER1, CFAP52, CGNL1, CHAF1A, CHAF1B, CHI3L1, CHODL, CHRM3, CHST11, CISD1, CLDN1, CLDN18, CLDN22, CLEC16A, CLIC4, CLIP2, CLIP4, CMKLR1, CMTM3, CMTR1, CNDP2, CNGA3, CNGA4, CNNM1,
CNTLN, CNTNAP2, COBLL1, COG1, COL21A1, COL22A1, COL23A1, COL5A2, COMMD2, COMMD7, COPS9, CORO2B, COX7B2, CP, CPE, CPEB3, CPEB4, CPZ, CRACD, CRB1, CRIPTO, CRTAM, CSNK1E, CST5, CTF1,
CTIF, CTNND1, CTSC, CUBN, CUEDC1, CWC27, CXCR4, CYP24A1, CYP2A6, CYP2B6, CYP2C19, CYP4B1, CYRIA, DAAM1, DAB1, DAB2IP, DACT2, DARS2, DCLK1, DCSTAMP, DDIT4, DDIT4L, DDX28, DDX47, DDX51,
DDX6, DENND2B, DEXI, DGKD, DHRS3, DHX8, DIAPH3, DIRC3, DISP1, DLC1, DLGAP1-AS1, DLGAP4, DMBX1, DMTF1, DMTN, DNAAF10, DNAJC15, DNMBP, DOCK8, DOK5, DPCD, DPH1, DPYSL2, DRAIC, DRD2,
DSC1, DSCAML1, DST, DTL, DUS2, DUSP13B, DUSP29, DUSP5, E2F3, EDN1, EEA1, EFCAB14, EFHD2, EFNA5, EGFL7, EGFLAM, EHD3, EHF, EHHADH, EIF4EBP1, ELAPOR2, ELMO1, ELOVL2, EMILIN2, ENC1,
ENPEP, ENSA, ENTPD4, EOMES, EPC2, EPHA2, EPHA4, EPHB3, EPS8, EPSTI1, ERICH1, ERP29, ERRFI1, ESX1, ETFB, ETS1, ETS2, ETV3L, ETV6, EVX2, EXOC6, EXTL2, EYA2, FAM114A2, FAM124A,
FAM131C, FAM135B, FAM161A, FAM167A, FAM169BP, FAM171A1, FAM174B, FAM184A, FAM234B, FAR1, FAS, FBN1, FBN2, FBXL17, FBXL3, FBXO21, FBXO34, FBXW4, FER1L6-AS2, FGD4, FGF1, FGF13, FGF17, FGFR2, FGGY,
FH, FHOD3, FIBIN, FILIP1L, FLNB, FLOT1, FLRT2, FLT1, FMN1, FMN2, FMOD, FN1, FNBP4, FOXA2, FOXC1, FOXE1, FOXI1, FOXI2, FOXL2, FOXN4, FOXP2, FOXQ1, FREM1, FREM2, FRG2C,
FRY, FSHR, FST, FZD1, FZD4, GAB2, GABRB3, GAD2, GADD45A, GALNT10, GALNT15, GALNT17, GALNT7, GAS5, GAS7, GATA3, GATA4, GATA6, GCNT1, GCNT2, GEMIN7, GFPT2, GJB3, GJB5, GLIPR2,
GLT1D1, GLUL, GMPPB, GNA13, GNG2, GNG4, GOLGA7B, GOT1, GPA33, GPAT3, GPC4, GPC6, GPD2, GPHB5, GPM6B, GPR39, GPR45, GPR6, GPR78, GPX3, GRAP2, GREB1, GRIA1, GRIA3, GRIK3,
GRIN2B, GRIP1, GRPR, GRSF1, GSC, GSDMC, GUCY1B2, GYG1, GYPE, H2BW4P, HAND1, HDAC9, HDDC2, HDGF, HEATR6, HEMK2, HEXB, HIC1, HMCN1, HMGA2, HNF1B, HNF4A, HNRNPH3, HNRNPM, HOXB1,
HOXD13, HRK, HS3ST1, HS3ST2, HS3ST3A1, HS3ST3B1, HS6ST1, HSD17B4, HSPB8, HTT, HYDIN, IDO1, IDO2, IER3, IFNE, IFNG, IGBP1, IGSF21, IL12B, IL17RA, IL18R1, IL20RA, IL22RA2, IL33R, ILDR1,
IMPG2, INO80C, INO80D, INPP4A, INTS7, IP6K1, IPMK, IQCF3, IRF2BP1, ISM1-AS1, ITGA5, ITGA6, ITGA9, ITGB1, ITGB6, JADE1, JADE2, JAKMIP1, JAKMIP3, JAZF1, KAT14, KAT6B, KCNB1, KCNF1, KCNIP2,
KCNMA1, KCNN2, KCNV2, KCTD1, KCTD6, KDM4C, KHDRBS3, KIAA1671, KIAA2012, KIF26B, KISS1, KIZ, KL, KLF4, KLF5, KLF6, KLF7, KLHL14, KLHL4, KLHL6, KLRA1P, KMO, LAMA3, LAMC3, LARP1,
LCA5L, LEFTY1, LEFTY2, LEPROTL1, LGI1, LGR5, LGR6, LHFPL2, LHX1, LHX8, LIFR, LIMD1-AS1, LIN28A, LINC00272, LINC00299, LINC00566, LINC00593, LINC00639, LINC00673, LINC00698, LINC00708, LINC00824, LINC00862, LINC00877, LINC00934,
LINC01121, LINC01132, LINC01169, LINC01391, LINC01415, LINC01569, LINC01579, LINC01580, LIPI, LLGL1, LMCD1, LMNTD1, LMO1, LMX1A, LMX1B, LNX1, LRBA, LRFN2, LRIG1, LRIG3, LRP8, LRRC2, LRRC37A, LRRC43, LRRC8D,
LRRFIP1, LRRN1, LRTM1, LTBP2, LYPD6B, LYZL1, LYZL2, LYZL4, LZTS1, MACC1, MACF1, MADD, MAF, MAGEF1, MAGI1, MANBA, MANBAL, MANEA, MAP2K6, MAP3K13, MAP3K14, MAP3K21, MAP3K7, MAP3K8, MAP4,
MAP7, MAPK10, MAT2B, MATN2, MBD5, MCC, MCCC1, MDH1, MDS2, MECOM, MEG9, MEGF10, MEGF9, MEIG1, MEIS1, MESP2, MFAP3, MICAL2, MINAR1, MIXL1, MLLT10, MLYCD, MMP20, MN1, MORF4L2,
MORF4L2-AS1, MPHOSPH6, MRC2, MRGPRX1, MRM1, MRPL15, MRPL46, MRPS11, MRPS15, MRPS18A, MRPS23, MRPS25, MRPS6, MSH6, MSMB, MUC20, MVB12B, MXI1, MXRA5, MYO10, MYO16, MYO1B, MYO3B, MYO5B, MYOCD,
MYOF, NALF2, NAMA, NANOGP1, NARS2, NAV3, NBAS, NBEAL2, NDFIP1, NDRG4, NDST2, NEBL, NEDD4L, NEDD9, NELL1, NENF, NFASC, NFATC2, NFYB, NHERF1, NKAIN1, NLRP12, NMUR2, NNAT, NOC4L,
NODAL, NOS2, NOTCH1, NOX5, NPBWR1, NPCDR1, NPM3, NPVF, NPY4R, NR3C1, NR4A3, NRCAM, NRG3, NRIP1, NRSN1, NRXN2, NSUN2, NTF3, NTM, NTN1, NUAK1, NUAK2, NUMB, NXN, NXT1,
ODC1, OGDHL, OR1M1, OR6B3, OR6V1, OTOS, OVOL2, PA2G4P4, PABPC1, PACSIN1, PACSIN2, PALLD, PAPOLA, PAPSS1, PARVA, PATJ, PAX2, PAX6, PAX9, PAXBP1-AS1, PBOV1, PCDH1, PCID2, PCSK2, PCTP,
PDCD4, PDE10A, PDE4B, PDE4D, PDE8A, PDHA1, PDLIM1, PDYN, PDZD2, PDZK1, PDZRN3, PERP, PFDN4, PGAP1, PHACTR2, PHC2, PHETA1, PIGM, PIK3CG, PIM1, PIPOX, PIRT, PITX2, PKD1L3, PKM,
PLAGL1, PLAUR, PLCB1, PLCH1, PLCZ1, PLEKHA7, PLEKHM3, PLN, PLPP7, PLXNA2, PLXNA4, PMEPA1, PMFBP1, PMS1, PMS2P3, PNO1, PNPLA1, PODXL, POGLUT1, POLG2, POLL, POLR1A, POSTN, POU2F1, POU5F1,
PPFIA4, PPIF, PPM1D, PPM1H, PPP1R15B, PPP1R16B, PRAG1, PRAP1, PRDM1, PRDM14, PRDX5, PRELID2, PREX1, PRICKLE2, PRIMA1, PRKCQ, PRL, PRLR, PSKH2, PSMD6, PTPN13, PTPRE, PTPRM, PTPRO, PTPRR,
PTPRT, PUM3, PVT1, PXN, PXT1, PYCR2, RAB17, RAB20, RAB25, RAB37, RAB5B, RAI1, RALGPS1, RASAL2, RASGEF1B, RASL11B, RASSF10, RASSF3, RD3, REPS2, RFC5, RGMB, RHOBTB3, RHOU, RIPPLY1,
RLF, RMST, RNASE9, RNF19A, RNF213, ROR1, ROR2, RPIA, RPRM, RPS6KC1, RRBP1, RREB1, RRP15, RTN4RL1, RUNX1T1, RXRG, RYR3, S100A2, S100PBP, S1PR3, SACK1F, SACM1L, SAG, SALL1, SAMSN1,
SARAF, SCAMP1, SCARNA17, SCARNA3, SCD5, SCEL, SCGB1A1, SDCCAG8, SDK2, SDSL, SEC22A, SEL1L, SEMA3E, SEMA5A, SEMA6D, SEMA7A, SERINC3, SERPIND1, SETBP1, SETD2, SEZ6, SFRP1, SFSWAP, SGMS1, SH2D4A,
SH3BP5, SH3PXD2A, SHB, SHE, SHQ1, SIPA1L1, SIPA1L2, SLAMF1, SLC13A3, SLC14A2, SLC1A1, SLC20A1, SLC20A2, SLC22A16, SLC24A4, SLC25A13, SLC25A19, SLC25A44, SLC28A3, SLC2A14, SLC2A9, SLC30A1, SLC30A7, SLC34A2, SLC35A3,
SLC35A4, SLC35B3, SLC35F3, SLC35F5, SLC36A2, SLC38A2, SLC44A5, SLC46A3, SLC49A4, SLC4A1AP, SLC5A3, SLC6A20, SLC71A1, SLC7A5, SLC7A5P2, SMAD2, SMAD3, SMAD6, SMAD7, SMTNL1, SNORA37, SNORA59B, SNORA74A, SNORD123, SNORD44,
SNORD75, SNORD77, SNORD78, SNORD79, SNORD81, SNRPF, SNX11, SNX18, SNX7, SNX9, SOCS6, SOX17, SOX21, SP2, SPATA31B1P, SPATA9, SPDL1, SPESP1, SPINT2, SPOCK3, SPPL3, SPRY2, SPRY4, SRC, SREK1IP1,
SRL, SRRM4, SSBP3, ST3GAL2, ST3GAL4, ST3GAL5, ST6GAL2, ST8SIA1, ST8SIA4, STAP2, STARD13, STARD4, STAT4, STING1, STK35, STK38L, STRIP2, STRN3, STT3B, STX17, STX17-AS1, STX8, STYXL2, SULF2, SUMO1P1,
SUPT7L, SV2B, SYNDIG1L, SYNE1, SYNJ1, SYNM, SYNPO, SYNPO2L, SYT2, TACC1, TAF1, TAF8, TAGLN2, TAL2, TANC1, TARBP1, TAS2R1, TBC1D14, TBC1D2, TBC1D22B, TBC1D5, TBX3, TBXAS1, TCERG1L, TCF4,
TCF7L1, TCF7L2, TDRD10, TDRD3, TDRD7, TEDDM1, TENM2, TESC, TGFBR2, TH, THEM4, THSD7B, TIPARP, TIPRL, TLR4, TLR5, TM6SF1, TMC1, TMC3, TMC5, TMED3, TMEM108, TMEM116, TMEM132B, TMEM132D,
TMEM135, TMEM163, TMEM255B, TMEM270, TMEM39A, TMEM40, TMEM86A, TMEM87B, TMEM92, TMPRSS5, TMTC1, TNC, TNFAIP8, TNFRSF8, TNFSF4, TNFSF8, TNIK, TNIP1, TNK2, TNR, TOGARAM2, TOMM20, TOMM7, TOX2, TP53I11,
TP53TG5, TPK1, TPM1, TRAK1, TRAPPC9, TREH, TRIB1, TRIM2, TRIM29, TRIM32, TRIM71, TRPA1, TRPM7, TRPV3, TSEN2, TSHZ3, TSKU, TSPAN8, TTYH3, TUSC8, TVP23C, TXN2, TYRO3, UBAC2, UBIAD1,
UCN3, UHMK1, ULK4, UPF3A, UPK1B, UQCRHL, USP2, USP24, USP3, USP53, VANGL1, VASH1, VCAM1, VDAC2, VLDLR, VPS13D, VWA3B, WARS1, WDR1, WDR44, WDR75, WDR88, WLS, WNK1, WNT4,
WSB2, WSCD1, WSCD2, WWC1, XDH, XKR6, XPA, XYLT2, YARS1, YPEL2, ZBTB16, ZBTB8A, ZC3H12C, ZHX2, ZMIZ1, ZNF114, ZNF148, ZNF18, ZNF184, ZNF202, ZNF385B, ZNF516, ZNF532, ZNF608, ZNF630,
ZNF648, ZNF670, ZNF695, ZNF830, ZNRF3, ZSWIM5
